fronto-nasal process
Mus musculus, Alliance of Genome Resources curated wild-type expression

Identifier: EMAPA:16681
Parent terms: is a nasal process
Child terms with annotated genes: fronto-nasal process ectoderm (20); fronto-nasal process mesenchyme (51); fronto-nasal process epithelium (3)
Aspect: anatomical structure

Genes expressed here (193):
- Chmp6: (TS19, RT-PCR) PMID:37573008; (TS19, western) PMID:37573008; 3 more
- Or6c75: (TS19, RT-PCR) PMID:20668191; (TS20, RT-PCR) PMID:20668191
- Mir7116: (TS19, RT-PCR) PMID:40787625; (TS20, RT-PCR) PMID:40787625; 1 more
- Spry1: (TS19, RNA in situ) PMID:10498682; (TS14, RNA in situ) PMID:20459789; 2 more
- Tfap2b: (TS16, RNA in situ) PMID:41253813; (TS14, RNA in situ) PMID:41253813
- Id1: (TS17, RNA in situ) PMID:1361374; (TS18, RNA in situ) PMID:8405673; 3 more
- Tead3: (TS15, RNA in situ) PMID:11437454; (TS17, RNA in situ) PMID:11437454
- Tcf7l2: (TS17, RNA in situ) PMID:19303461; (TS19, RNA in situ) PMID:9784592; 2 more
- Chmp7: (TS17, RT-PCR) PMID:37573008; (TS19, RT-PCR) PMID:37573008; 1 more
- Notch1: (TS19, western) PMID:37573008; (TS17, RT-PCR) PMID:37573008; 2 more
- Jag2: (TS17, RT-PCR) PMID:37573008
- Tfap2a: (TS17, RT-PCR) PMID:20016822; (TS17, RT-PCR) PMID:17984226; 4 more
- Mustn1: (TS19, RNA in situ) PMID:19410023
- Fzd1: (TS19, RNA in situ) PMID:18364260
- Crabp2: (TS14, RNA in situ) PMID:8075432; (TS20, RNA in situ) PMID:1333403
- Msx1: (TS20, RNA in situ) PMID:8887328; (TS19, RNA in situ) PMID:2565810; 5 more
- Igfbp5: (TS15, RNA in situ) PMID:10926090
- Spry2: (TS17, RNA in situ) PMID:10498682; (TS19, RNA in situ) PMID:17693063
- Or7g35: (TS17, RT-PCR) PMID:20668191; (TS18, RT-PCR) PMID:20668191; 2 more
- Nsun2: (TS15, RNA in situ) PMID:23816522
- Wnt4: (TS19, RNA in situ) PMID:18364260
- Nrdc: (TS20, RNA in situ) PMID:9479496; (TS17, RNA in situ) PMID:9479496
- Vps26b: (TS19, RNA in situ) PMID:16190980; (TS17, RNA in situ) PMID:16190980
- Sall4: (TS17, RNA in situ) PMID:30401915
- Shroom3: (TS15, knock-in reporter) PMID:32511952
- Wnt11: (TS19, RNA in situ) PMID:18364260
- Prrx2: (TS17, RNA in situ) PMID:11520673; (TS17, RNA in situ) PMID:9882503; 2 more
- Mapk3: (TS14, immunohistochemistry) PMID:12925581; (TS15, immunohistochemistry) PMID:12925581; 1 more
- Or5ar1: (TS20, RT-PCR) PMID:20668191
- Wnt1: (TS14, RNA in situ) PMID:40113028
- Ufd1: (TS17, RNA in situ) PMID:10625532; (TS15, RNA in situ) PMID:10024240; 2 more
- Bmp2: (TS17, RT-PCR) PMID:20016822; (TS19, RT-PCR) PMID:20016822; 2 more
- Mir128-2: (TS20, RNA in situ) PMID:27471470
- Shh: (TS19, RNA in situ) PMID:12941622
- Ppm1g: (TS17, knock-in reporter) PMID:23723158
- Cdca4: (TS19, RNA in situ) PMID:16546331; (TS17, RNA in situ) PMID:16546331
- Tbx22 (T-box 22): (TS17, RNA in situ) PMID:12412015
- Tbx1: (TS17, RT-PCR) PMID:11804793
- Notch3: (TS17, RT-PCR) PMID:37573008
- Septin5: (TS17, immunohistochemistry) PMID:14614146
- Fzd7 (frizzled class receptor 7): (TS19, RNA in situ) PMID:18364260
- Hira: (TS17, immunohistochemistry) PMID:14614146; (TS17, RNA in situ) PMID:9063745; 1 more
- E2f6: (TS17, RNA in situ) PMID:14614146
- Alx3: (TS14, RNA in situ) PMID:41253813; (TS17, RNA in situ) PMID:19414008; 3 more
- Wnt10b: (TS19, RNA in situ) PMID:18364260
- Memo1: (TS17, RNA in situ) PMID:26746790
- Brwd1 (bromodomain and WD repeat domain containing 1): (TS20, RNA in situ) PMID:12889071
- Pitrm1: (TS17, RNA in situ) PMID:19877269
- Elavl4: (TS17, RNA in situ) PMID:20016822
- Dgcr2: (TS17, RT-PCR) PMID:11804793; (TS17, RNA in situ) PMID:11804793
- Ess2: (TS19, RNA in situ) PMID:9499415
- Msx2: (TS18, RNA in situ) PMID:1358591; (TS20, RNA in situ) PMID:8887328; 3 more
- Fzd8: (TS19, RNA in situ) PMID:18364260
- Rapgef5: (TS15, RNA in situ) PMID:31163262; (TS17, RNA in situ) PMID:31163262
- Wnt7a: (TS19, RNA in situ) PMID:18364260
- Sfrp2: (TS17, RNA in situ) PMID:9853965
- Epcam: (TS17, immunohistochemistry) PMID:37573008
- Cd44: (TS20, RNA in situ) PMID:33013468
- Chmp2b: (TS19, RT-PCR) PMID:37573008; (TS19, western) PMID:37573008; 2 more
- Wnt7b: (TS19, RNA in situ) PMID:18364260
- Hes1: (TS17, RT-PCR) PMID:37573008
- Atf1: (TS17, RNA in situ) PMID:29445242
- Arvcf: (TS17, RNA in situ) PMID:14614146
- Flrt2: (TS19, RNA in situ) PMID:19635589; (TS17, RNA in situ) PMID:19635589; 1 more
- Phf6: (TS15, RNA in situ) PMID:17698420
- Zbtb16: (TS14, RNA in situ) PMID:7892256
- Nsun4: (TS15, RNA in situ) PMID:23816522
- Jag1: (TS17, RT-PCR) PMID:37573008
- Ist1: (TS19, RT-PCR) PMID:37573008; (TS17, RT-PCR) PMID:37573008; 3 more
- Tcf7: (TS15, RNA in situ) PMID:19303461; (TS17, RNA in situ) PMID:19303461; 1 more
- Wnt5b: (TS19, RNA in situ) PMID:18364260
- Cdon: (TS20, knock-in reporter) PMID:12620190
- Pclaf: (TS19, RNA in situ) PMID:16815099
- Dync1i2: (TS17, RNA in situ) PMID:10049579
- Mkx (mohawk homeobox): (TS19, RNA in situ) PMID:16824806; (TS17, RNA in situ) PMID:16408284; 2 more
- Dlx2: (TS20, RT-PCR) PMID:20016822; (TS17, RT-PCR) PMID:20016822; 1 more
- Pbx3: (TS19, RNA in situ) PMID:16434237; (TS17, RNA in situ) PMID:16434237; 1 more
- Scx (scleraxis scleraxis bHLH transcription factor): (TS19, RNA in situ) PMID:14568104
- Scube3: (TS15, RNA in situ) PMID:17258941; (TS17, RNA in situ) PMID:17258941
- Barx2: (TS19, RNA in situ) PMID:9122247
- Gja1: (TS15, RNA in situ) PMID:14729836
- Mtdh: (TS17, immunohistochemistry) PMID:20736086; (TS15, immunohistochemistry) PMID:20736086
- Vps4a: (TS17, RT-PCR) PMID:37573008; (TS17, western) PMID:37573008; 3 more
- Or10u3: (TS19, RT-PCR) PMID:20668191; (TS20, RT-PCR) PMID:20668191
- Notch4: (TS17, RT-PCR) PMID:37573008
- Nsun5 (NOL1/NOP2/Sun domain family, member 5): (TS15, RNA in situ) PMID:23816522
- Gli1: (TS19, knock-in reporter) PMID:34486668
- Mir124a-2: (TS20, RT-PCR) PMID:40787625; (TS19, RT-PCR) PMID:40787625; 1 more
- Tcf7l1 (transcription factor 7 like 1 (T cell specific, HMG box)): (TS15, RNA in situ) PMID:19303461; (TS19, RNA in situ) PMID:19303461; 1 more
- Lef1: (TS17, RNA in situ) PMID:19303461; (TS17, RNA in situ) PMID:25545010; 3 more
- Chmp4b: (TS17, western) PMID:37573008; (TS19, RT-PCR) PMID:37573008; 3 more
- Klf4: (TS17, RNA in situ) PMID:11741941
- Kat6b: (TS19, RNA in situ) PMID:10821753
- Snf8: (TS19, RT-PCR) PMID:37573008; (TS17, RT-PCR) PMID:37573008
- Prrx1 (paired related homeobox 1): (TS17, RNA in situ) PMID:11520673; (TS17, RNA in situ) PMID:9882503; 4 more
- Lgr5: (TS17, RNA in situ) PMID:9920770
- Zdhhc8: (TS17, RNA in situ) PMID:14614146
- Lamp1: (TS17, immunohistochemistry) PMID:37573008
- Twist1: (TS17, RNA in situ) PMID:19414008; (TS15, RNA in situ) PMID:19414008
- Nsun6: (TS15, RNA in situ) PMID:23816522
- Dkk1: (TS20, RNA in situ) PMID:25545010; (TS17, RNA in situ) PMID:25545010
- Or10a4: (TS19, RT-PCR) PMID:20668191; (TS17, RT-PCR) PMID:20668191
- Or4e5: (TS19, RT-PCR) PMID:20668191; (TS18, RT-PCR) PMID:20668191; 2 more
- Spry4: (TS17, RNA in situ) PMID:29964027; (TS17, RNA in situ) PMID:10498682; 1 more
- Fzd4: (TS19, RNA in situ) PMID:18364260
- Barx1: (TS19, RNA in situ) PMID:7669690; (TS19, RNA in situ) PMID:9122247
- Srf: (TS15, RNA in situ) PMID:25020278
- Mrpl40: (TS17, RNA in situ) PMID:9790763; (TS15, RNA in situ) PMID:9790763
- Alx4: (TS17, RNA in situ) PMID:19414008; (TS15, RNA in situ) PMID:11641221
- Igf1: (TS19, RNA in situ) PMID:10926090
- Or2t26: (TS20, RT-PCR) PMID:20668191; (TS19, RT-PCR) PMID:20668191; 1 more
- Gsc: (TS19, RT-PCR) PMID:20016822; (TS17, RT-PCR) PMID:20016822; 4 more
- P3h3: (TS19, RNA in situ) PMID:18798549; (TS17, RNA in situ) PMID:18798549
- Krt36: (TS17, immunohistochemistry) PMID:10571739
- Rarg: (TS19, RNA in situ) PMID:1353971
- Mapk1: (TS17, immunohistochemistry) PMID:12925581; (TS15, immunohistochemistry) PMID:12925581; 1 more
- Med15: (TS19, RNA in situ) PMID:11414760
- Vps36: (TS19, western) PMID:37573008; (TS19, RT-PCR) PMID:37573008; 3 more
- Tes (testin LIM domain protein): (TS17, RNA in situ) PMID:14516664
- Ctnnb1: (TS15, immunohistochemistry) PMID:26661618; (TS19, RNA in situ) PMID:19303461; 2 more
- Rbp1: (TS20, RNA in situ) PMID:1966045
- Mir124a-1: (TS19, RT-PCR) PMID:40787625; (TS20, RT-PCR) PMID:40787625; 1 more
- Wfdc1: (TS19, RNA in situ) PMID:39947419; (TS15, RNA in situ) PMID:39947419; 1 more
- Or10j5: (TS20, RT-PCR) PMID:20668191; (TS19, RT-PCR) PMID:20668191
- Chmp2a: (TS17, RT-PCR) PMID:37573008; (TS19, RT-PCR) PMID:37573008; 1 more
- Tgfbi: (TS20, RNA in situ) PMID:10913330
- Cct3: (TS15, RNA in situ) PMID:15703188; (TS17, RNA in situ) PMID:15703188
- Vta1: (TS17, western) PMID:37573008; (TS19, western) PMID:37573008
- Or6c66b: (TS20, RT-PCR) PMID:20668191; (TS19, RT-PCR) PMID:20668191
- Pdcd6ip: (TS17, RT-PCR) PMID:37573008; (TS19, western) PMID:37573008; 3 more
- Runx2: (TS19, RNA in situ) PMID:19414008
- Dmxl1 (Dmx-like 1): (TS17, RNA in situ) PMID:41330162
- Alx1: (TS17, RNA in situ) PMID:9676189
- Trmt2a: (TS17, RNA in situ) PMID:14614146
- Id3: (TS20, RNA in situ) PMID:7655079
- Alkbh1: (TS19, RNA in situ) PMID:21072209
- Fgf8: (TS19, RNA in situ) PMID:12941622; (TS15, RNA in situ) PMID:23935987; 1 more
- Set: (TS17, RNA in situ) PMID:15703188; (TS15, RNA in situ) PMID:15703188
- Dgcr8: (TS17, RNA in situ) PMID:14614146
- Dusp6: (TS17, RNA in situ) PMID:12128234; (TS19, RNA in situ) PMID:12128234; 1 more
- Tgfb2: (TS17, RNA in situ) PMID:1707784
- Or7a40 (olfactory receptor family 7 subfamily A member 40): (TS18, RT-PCR) PMID:20668191; (TS20, RT-PCR) PMID:20668191; 2 more
- Pantr1: (TS19, RNA in situ) PMID:20016822; (TS17, RNA in situ) PMID:20016822
- Or1ab2: (TS19, RT-PCR) PMID:20668191; (TS20, RT-PCR) PMID:20668191; 2 more
- Irf6: (TS14, RNA in situ) PMID:40113028
- Or7d9 (olfactory receptor family 7 subfamily D member 9): (TS17, RT-PCR) PMID:20668191; (TS19, RT-PCR) PMID:20668191; 2 more
- Gpx4: (TS17, RNA in situ) PMID:16458079; (TS19, RNA in situ) PMID:16458079
- Wnt9b: (TS19, RNA in situ) PMID:18364260
- Tfap2c: (TS19, RNA in situ) PMID:8808408
- Ndufb11: (TS17, RNA in situ) PMID:16962385; (TS20, RNA in situ) PMID:16962385; 1 more
- Notch2: (TS17, RT-PCR) PMID:37573008; (TS19, western) PMID:37573008; 1 more
- Mir383: (TS20, RT-PCR) PMID:40787625; (TS17, RT-PCR) PMID:40787625; 1 more
- Nsun7: (TS15, RNA in situ) PMID:23816522
- Trp53inp2: (TS17, RNA in situ) PMID:17238154; (TS15, RNA in situ) PMID:17238154; 1 more
- Nsun3: (TS15, RNA in situ) PMID:23816522
- Hes5: (TS17, RT-PCR) PMID:37573008
- Smoc1: (TS15, RNA in situ) PMID:21750680; (TS17, RNA in situ) PMID:21750680
- Hes6: (TS17, RT-PCR) PMID:37573008
- Gata3: (TS18, RNA in situ) PMID:34272563; (TS19, RNA in situ) PMID:34272563
- Vps37a: (TS19, RT-PCR) PMID:37573008; (TS15, RNA in situ) PMID:37573008; 3 more
- Or2b4: (TS19, RT-PCR) PMID:20668191; (TS20, RT-PCR) PMID:20668191
- Mir666: (TS20, RNA in situ) PMID:27471470
- Six2 (sine oculis-related homeobox 2): (TS14, RNA in situ) PMID:28122228
- Sox10: (TS17, RNA in situ) PMID:19414008; (TS14, RNA in situ) PMID:40113028; 2 more
- Abi2: (TS16, RNA in situ) PMID:10995551
- Specc1l: (TS15, RNA in situ) PMID:21703590
- Or5d44: (TS20, RT-PCR) PMID:20668191; (TS18, RT-PCR) PMID:20668191; 2 more
- Wnt5a: (TS19, RNA in situ) PMID:18364260
- Or8b4: (TS17, RT-PCR) PMID:20668191; (TS18, RT-PCR) PMID:20668191; 2 more
- Vps25 (vacuolar protein sorting 25): (TS17, RT-PCR) PMID:37573008; (TS17, knock-in reporter) PMID:37573008; 6 more
- Ranbp1: (TS15, RNA in situ) PMID:11804793; (TS17, immunohistochemistry) PMID:14614146; 1 more
- Crabp1: (TS20, RNA in situ) PMID:1333403; (TS16, immunohistochemistry) PMID:1966832; 2 more
- Ccng1: (TS19, RNA in situ) PMID:32984348
- Bmp4: (TS19, RNA in situ) PMID:12941622
- Vegfd: (TS20, RNA in situ) PMID:9622638
- Cenpu: (TS15, RNA in situ) PMID:23724000
- Or10ad1b (olfactory receptor family 10 subfamily AD member 1B): (TS19, RT-PCR) PMID:20668191
- Mir124a-3: (TS19, RT-PCR) PMID:40787625; (TS17, RT-PCR) PMID:40787625; 1 more
- Or6b9 (olfactory receptor family 6 subfamily B member 9): (TS19, RT-PCR) PMID:20668191
- Zmiz1: (TS20, RNA in situ) PMID:18053775
- Pax7: (TS17, knock-in reporter) PMID:15132998; (TS15, RNA in situ) PMID:41253813
- Or4c3d: (TS18, RT-PCR) PMID:20668191; (TS20, RT-PCR) PMID:20668191
- Wnt3: (TS19, RNA in situ) PMID:18364260
- Gnb1l: (TS17, RNA in situ) PMID:14614146
- Fzd10: (TS19, RNA in situ) PMID:18364260
- Fzd3: (TS19, RNA in situ) PMID:18364260
- Hgs: (TS15, RNA in situ) PMID:37573008; (TS17, western) PMID:37573008; 3 more
- Fgf17: (TS15, RNA in situ) PMID:23935987
- Dkk3: (TS15, RNA in situ) PMID:10495270
- Comt (catechol-O-methyltransferase): (TS17, immunohistochemistry) PMID:14614146
- Mir6951: (TS19, RT-PCR) PMID:40787625; (TS20, RT-PCR) PMID:40787625; 1 more
- Pax3: (TS19, immunohistochemistry) PMID:24290375; (TS17, knock-in reporter) PMID:15132998
- Akr1a1: (TS17, RNA in situ) PMID:10842086; (TS15, RNA in situ) PMID:10842086

Further genes annotated to more specific terms (34):
- Pitx2 (paired-like homeodomain transcription factor 2)
- Postn (periostin, osteoblast specific factor)
- Nr2f1 (nuclear receptor subfamily 2, group F, member 1)
- Pdgfc (platelet-derived growth factor, C polypeptide)
- Esrp2 (epithelial splicing regulatory protein 2)
- Kdr (kinase insert domain protein receptor)
- Ptprz1 (protein tyrosine phosphatase receptor type Z, polypeptide 1)
- Frzb (frizzled-related protein)
- Rara (retinoic acid receptor, alpha)
- Mir214 (microRNA 214)
- Rxrg (retinoid X receptor gamma)
- Esrp1 (epithelial splicing regulatory protein 1)
- Exoc1 (exocyst complex component 1)
- Il11ra2 (interleukin 11 receptor subunit alpha 2)
- Nr2f2 (nuclear receptor subfamily 2, group F, member 2)
- Eps8 (EGFR pathway substrate 8)
- Shox2 (SHOX homeobox 2)
- Htr2a (5-hydroxytryptamine (serotonin) receptor 2A)
- Rarb (retinoic acid receptor, beta)
- Vax1 (ventral anterior homeobox 1)
- Lingo2 (leucine rich repeat and Ig domain containing 2)
- Htr2b (5-hydroxytryptamine (serotonin) receptor 2B)
- Enpp2 (ectonucleotide pyrophosphatase/phosphodiesterase 2)
- Etv4 (ets variant 4)
- Syne2 (spectrin repeat containing, nuclear envelope 2)
- Carm1 (coactivator-associated arginine methyltransferase 1)
- Mgp (matrix Gla protein)
- Elk3 (ETS transcription factor ELK3)
- Mmrn1 (multimerin 1)
- Vim (vimentin)
- Fscn1 (fascin actin-bundling protein 1)
- Stra6 (stimulated by retinoic acid gene 6)
- Slk (STE20-like kinase)
- Eya2 (EYA transcriptional coactivator and phosphatase 2)
